histone H3K9 deacetylase activity, hydrolytic mechanism
Schizosaccharomyces pombe, Gene Ontology annotations

Catalysis of the reaction: histone H3 N6-acetyl-L-lysine (position 9) + H2O = histone H3 L-lysine (position 9) + acetate. This reaction represents the removal of an acetyl group from lysine at position 9 of the histone H3 protein.

Identifier: GO:0032129
Synonyms: histone deacetylase activity (H3-K9 specific); histone H3-K9 deacetylase activity
Parent terms: is a histone H3K deacetylase activity; is a histone deacetylase activity, hydrolytic mechanism
Aspect: molecular function
Evidence codes: EXP inferred from experiment; IMP mutant phenotype

Genes annotated directly (1):
- clr6 (class 1 histone deacetylase Clr6): enables, IMP (has input hht1) PMID:11884604; IMP (has input hht3) PMID:11884604; IMP (has input hht2) PMID:11884604; EXP PMID:12773392
